Disease: spermatogenic failure 24
Species: Mus musculus
Database: Rat Genome Database disease ontology annotations
Description: A spermatogenic failure characterized by multiple morphologic abnormalities of the flagella, malformed sperm heads, and very low sperm counts that has material basis in homozygous or compound heterozygous mutation in the CFAP69 gene on chromosome 7q21.13.
Identifier: DOID:0111929
Synonyms: CFAP69-RELATED CONDITION; SPGF24
Parent terms: is a autosomal recessive disease; is a spermatogenic failure
Evidence codes: IAGP association of genotype and phenotype; ISO sequence orthology

Genes annotated directly (1):
- Cfap69 (cilia and flagella associated protein 69): IAGP from MouseDO; ISO from OMIM; ISO from ClinVar PMID:25741868
